Phenotype: Hemisacrum
Species: Homo sapiens
Database: Human Phenotype Ontology gene annotations
Description: A hemisacral defect involving the sacral vertebrae S2 to S5. In hemisacrum, the first sacral vertebra is intact and there is agenesis involving only S2-S5.
Identifier: HP:0009790
Parent terms: is a Sacral segmentation defect

Genes with this phenotype in their diseases (2):
- VANGL1 (VANGL planar cell polarity protein 1): familial caudal dysgenesis (OMIM:600145)
- MNX1 (motor neuron and pancreas homeobox 1): Currarino syndrome (ORPHA:1552, frequent); Currarino triad (OMIM:176450, 21/22)
